TG(20:2n6/20:1(11Z)/22:5(7Z,10Z,13Z,16Z,19Z))
Homo sapiens, Harmonizome dataset HMDB Metabolites of Enzymes

Link: http://www.hmdb.ca/metabolites/HMDB53417
Set type: metabolite
Association: protein-metabolite associations by manual literature curation
Measurement: association by literature curation

Genes (34):
- MTTP (microsomal triglyceride transfer protein)
- APOA1 (apolipoprotein A1)
- LIPA (lipase A, lysosomal acid type)
- P4HB (prolyl 4-hydroxylase subunit beta)
- APOA5 (apolipoprotein A5)
- CPT1B (carnitine palmitoyltransferase 1B)
- LIPC (lipase C, hepatic type)
- MGLL (monoglyceride lipase)
- PNLIPRP2 (pancreatic lipase related protein 2 (gene/pseudogene))
- PNLIPRP1 (pancreatic lipase related protein 1)
- LPL (lipoprotein lipase)
- LIPE (lipase E, hormone sensitive type)
- APOC3 (apolipoprotein C3)
- CEL (carboxyl ester lipase)
- CETP (cholesteryl ester transfer protein)
- MOGAT1 (monoacylglycerol O-acyltransferase 1)
- DGAT2 (diacylglycerol O-acyltransferase 2)
- PNPLA3 (patatin like domain 3, 1-acylglycerol-3-phosphate O-acyltransferase)
- DGAT1 (diacylglycerol O-acyltransferase 1)
- CPT2 (carnitine palmitoyltransferase 2)
- MOGAT2 (monoacylglycerol O-acyltransferase 2)
- APOB (apolipoprotein B)
- PNLIP (pancreatic lipase)
- LIPG (lipase G, endothelial type)
- APOA4 (apolipoprotein A4)
- APOE (apolipoprotein E)
- CPT1A (carnitine palmitoyltransferase 1A)
- PLB1 (phospholipase B1)
- LIPF (lipase F, gastric type)
- SLC27A1 (solute carrier family 27 member 1)
- CD36 (CD36 molecule (CD36 blood group))
- MOGAT3 (monoacylglycerol O-acyltransferase 3)
- CES1 (carboxylesterase 1)
- PNPLA4 (patatin like domain 4, phospholipase and triacylglycerol lipase)
